Kernicterus
Homo sapiens, Harmonizome dataset DisGeNET Gene-Disease Associations

Link: https://www.disgenet.org/browser/0/1/0/C0022610
Set type: disease
Association: gene-disease associations curated from genetic association studies
Measurement: genetic association by data aggregation from genome-wide association and other genetic association studies

Genes (17):
- TBC1D9 (TBC1 domain family member 9)
- ALB (albumin)
- MDM4 (MDM4 regulator of p53)
- UGT1A7 (UDP glucuronosyltransferase family 1 member A7)
- ABCC1 (ATP binding cassette subfamily C member 1 (ABCC1 blood group))
- UGT1A6 (UDP glucuronosyltransferase family 1 member A6)
- MSH3 (mutS homolog 3)
- G6PD (glucose-6-phosphate dehydrogenase)
- UGT1A1 (UDP glucuronosyltransferase family 1 member A1)
- GAD1 (glutamate decarboxylase 1)
- SLC4A1 (solute carrier family 4 member 1 (Diego blood group))
- CHAT (choline O-acetyltransferase)
- UGT1A10 (UDP glucuronosyltransferase family 1 member A10)
- UGT1A4 (UDP glucuronosyltransferase family 1 member A4)
- UGT1A8 (UDP glucuronosyltransferase family 1 member A8)
- CAT (catalase)
- ABCB1 (ATP binding cassette subfamily B member 1)
